Organism: Homo sapiens
Source: Harmonizome dataset HMDB Metabolites of Enzymes
Set type: metabolite
Association: protein-metabolite associations by manual literature curation
Measurement: association by literature curation

Genes (34):
APOA1, APOA4, APOA5, APOB, APOC3, APOE, CD36, CEL, CES1, CETP, CPT1A, CPT1B, CPT2, DGAT1, DGAT2, LIPA, LIPC, LIPE, LIPF, LIPG, LPL, MGLL, MOGAT1, MOGAT2, MOGAT3,
MTTP, P4HB, PLB1, PNLIP, PNLIPRP1, PNLIPRP2, PNPLA3, PNPLA4, SLC27A1

Gene list: TG(20:3(5Z,8Z,11Z)/20:4(8Z,11Z,14Z,17Z)/20:4(8Z,11Z,14Z,17Z))
Link: http://www.hmdb.ca/metabolites/HMDB51332
